# EVX2 (even-skipped homeobox 2)

Organism: Homo sapiens
Source: ChEA3 tissue library, lung
Content: genes co-expressed with the factor in samples of this tissue

Co-expressed genes (300):
AL358852.1, RP11-97F8.1, DEFB133, AC027612.1, RPS3P1, RP11-585K6.2, AC080002.1, ZNF736P1Y, RP11-775L16.1, AC007387.2, RP11-113K21.1, CTD-2623N2.3, TRMT112P1, RPL23AP17, HSPE1P2, PTCHD3P2, RP11-738O11.13, RPL29P12, CYP4F30P, RP5-882O7.1, SLC10A1, MS4A5, XRCC6P1, AC066692.3, SLC22A24,
RP11-485M7.1, RDM1, SMCO1, AC007325.1, RPL23AP61, RPL23AP15, CH17-333M13.1, RPL32P33, RP11-298A10.1, RP5-1174J21.1, COX4I1P2, CTD-3006G17.2, KLF2P1, CDCA7, LCE1A, UNC119, RMC1, LAIR2, CACNG1, OFD1P6Y, IGKV1D-42, RP11-114G11.3, AC073072.1, ATG14, CTD-2036J7.1,
PMP2, RP3-369A17.2, TAS2R13, STK33P1, RP11-1094M14.1, AC073072.7, VSTM2B, GRID1, CCL28, RP11-744K17.8, RPS8P6, EEF1GP3, RP11-218F4.2, RP11-548B3.3, AC004967.7, MKRN2OS, UBAC1, RP11-156G14.6, AC087163.2, AC131263.1, ADAM1B, NOTO, CFAP96, HGFAC, MAP1LC3C,
RPL23AP41, MCF2, RP11-544A12.5, AC008280.1, TERB2, GFRAL, SLC17A7, CENPM, FAM78B, RARRES2P1, RP11-466F5.6, GOLGA8IP, PAX4, CDH18, PIWIL1, CTD-2542C24.2, MCRIP2P1, ARHGAP42P5, RBM4, FNBP1P1, RPL23AP3, TERB1, RP11-630I5.1, ZIK1P1, DPM3,
MYL10, USP9YP3, CTCF, RGS9, KPTN, GOLGA8Q, HNRNPA1P4, OR7E46P, AL353662.1, GPR26, TPM4P1, KRT17P5, ARHGDIG, CAPZB, CABP1, FGF22, RPL23AP78, TTYH2, MGAT4EP, ARIH2OS, ABCC10, SH3GL3, SLC23A3, RP11-307O1.1, IGHVII-28-2,
CNPY1, CCDC142, PLA2G2D, NECTIN4-AS1, KCNA7, RP1-140K8.2, NR1I3, RP5-1028K7.3, PNLIPRP1, HSFY1, RP11-289I10.2, CTB-167G5.6, PDILT, IRF2BP1, MPST, MTND1P10, ASMT, ZNF20, DGKB, RP11-473P24.2, RPL9P7, RP11-606M12.1, ZNF326, MTND2P12, SERPINC1,
CTD-3092A11.1, WNK4, ZNF71, CLDND1, RP11-365F18.3, ARID4A, TENT4B, ZNF484, FRS3, TMCO2, RPL21P111, RPL17P22, C19orf44, FGF3, PUS1, LRRC3, TPO, GUSBP5, MED28P7, ETF1P2, GOLGA6L1, RP11-156F23.2, UBE2Q2P2, MDS2, AL596220.1,
B3GALT1, CD80, RP11-44D5.1, ST13P14, RPL21P40, SOX30, BNIP3P28, RP11-551L14.4, SYNPR, TMEM196, OR5M9, SCGB1D1, MTND2P11, MT2P1, OR6B2, AC006022.4, AC008759.1, RP11-321E2.8, RP11-589F4.2, CRTC2, CKAP2P1, ZNF558, AC073551.1, RP1-261D10.1, CH507-236L23.4,
BAHD1, LARP1BP3, BSNDP4, RPL23AP43, MTND4P34, CRYAA, RP11-335L23.2, VN1R70P, OR52E6, CSHL1, VPS9D1, CTD-2564P9.3, RP11-603B13.1, RP11-659P15.2, FAM90A6P, AC007115.3, SPMIP7, SAPCD2P4, AC079776.6, MARCHF3, RP11-983G14.2, ASNSP6, RPL21P17, AC012075.1, OR4A43P,
RP3-492P14.2, LLGL2, OR4C9P, PRSS58, OR9A1P, OR5L2, OR4A46P, AC063976.1, RP11-382F24.1, CTC-235G5.2, OR11H6, EXTL2P1, RP11-127H13.1, RP11-120J4.1, IGHEP1, RP4-614C10.3, RP11-775A1.2, ANKRD26P2, RP4-555N2.4, CCNT1, RP11-60C6.3, MXI1, MMP26, ZNF157, AC073135.2,
EEF1DP8, FADS6, ZNF285CP, SETP15, RP11-392L5.2, RP11-59E19.3, RESP18, USP17L18, OR4C14P, RAB42P1, ACTRT1, RP13-977E11.1, RP11-61D1.3, AC062016.3, RP11-983G14.5, GALNTL5, RMND1, OR4A18P, RP11-296C13.1, RP11-643A5.1, ZNF461, FAF2P1, NRG4, AP001425.14, CCNB2P1,
RP11-20O24.1, SPPL2C, SLITRK2, C7orf33, CAGE1, PPP1R26P4, RP11-810K23.10, TACC1P1, RP11-760D2.13, TMEM217, CLDN17, KRTAP4-6, MTND5P23, HSCB, RP11-278L15.3, PTCD2P2, CCNG1, MYCLP2, RP11-449H3.1, TGM7, KRTAP12-2, OR9L1P, ZYG11A, RPL21P1, ZNF16
